Factor: INTS12 (integrator complex subunit 12)
Organism: Homo sapiens
Source: GTRD 20.06 (part 2 of 4)
Method: at least one ChIP-seq meta-cluster of the factor in the promoter, -1000 to +100 bp from the transcription start site

Bound genes, continued:
ENSG00000197182, ENSG00000197582, ENSG00000197912, ENSG00000198106, ENSG00000198948, ENSG00000200084, ENSG00000203441, ENSG00000203497, ENSG00000203546, ENSG00000203706, ENSG00000203761, ENSG00000204860, ENSG00000205534, ENSG00000205622, ENSG00000205794, ENSG00000206417, ENSG00000206828, ENSG00000212978, ENSG00000213160, ENSG00000213297, ENSG00000213904, ENSG00000214347, ENSG00000214439, ENSG00000214559, ENSG00000214999,
ENSG00000215154, ENSG00000215237, ENSG00000215447, ENSG00000215464, ENSG00000215838, ENSG00000215878, ENSG00000216775, ENSG00000217801, ENSG00000218586, ENSG00000219375, ENSG00000220804, ENSG00000221990, ENSG00000223473, ENSG00000223475, ENSG00000223478, ENSG00000223508, ENSG00000223635, ENSG00000223653, ENSG00000223725, ENSG00000223745, ENSG00000223797, ENSG00000223804, ENSG00000223935, ENSG00000224032, ENSG00000224043,
ENSG00000224167, ENSG00000224260, ENSG00000224358, ENSG00000224418, ENSG00000224441, ENSG00000224467, ENSG00000224614, ENSG00000224616, ENSG00000224647, ENSG00000224786, ENSG00000224897, ENSG00000225039, ENSG00000225205, ENSG00000225264, ENSG00000225407, ENSG00000225506, ENSG00000225727, ENSG00000225807, ENSG00000225880, ENSG00000225905, ENSG00000225975, ENSG00000225981, ENSG00000226007, ENSG00000226419, ENSG00000226553,
ENSG00000226659, ENSG00000226803, ENSG00000226819, ENSG00000226853, ENSG00000226856, ENSG00000226864, ENSG00000226912, ENSG00000226944, ENSG00000227036, ENSG00000227262, ENSG00000227295, ENSG00000227482, ENSG00000227540, ENSG00000227775, ENSG00000227799, ENSG00000227910, ENSG00000228015, ENSG00000228043, ENSG00000228044, ENSG00000228065, ENSG00000228175, ENSG00000228242, ENSG00000228265, ENSG00000228274, ENSG00000228288,
ENSG00000228293, ENSG00000228327, ENSG00000228350, ENSG00000228393, ENSG00000228624, ENSG00000228791, ENSG00000228801, ENSG00000228839, ENSG00000229167, ENSG00000229273, ENSG00000229388, ENSG00000229539, ENSG00000229582, ENSG00000229666, ENSG00000229766, ENSG00000229862, ENSG00000229931, ENSG00000229947, ENSG00000229970, ENSG00000229989, ENSG00000230091, ENSG00000230185, ENSG00000230337, ENSG00000230400, ENSG00000230530,
ENSG00000230555, ENSG00000230641, ENSG00000230658, ENSG00000230695, ENSG00000230710, ENSG00000230832, ENSG00000230955, ENSG00000231154, ENSG00000231188, ENSG00000231294, ENSG00000231304, ENSG00000231648, ENSG00000231770, ENSG00000231802, ENSG00000231856, ENSG00000232065, ENSG00000232098, ENSG00000232104, ENSG00000232445, ENSG00000232480, ENSG00000232504, ENSG00000232912, ENSG00000233058, ENSG00000233203, ENSG00000233225,
ENSG00000233246, ENSG00000233396, ENSG00000233483, ENSG00000233547, ENSG00000233937, ENSG00000234076, ENSG00000234350, ENSG00000234509, ENSG00000234678, ENSG00000234695, ENSG00000235058, ENSG00000235189, ENSG00000235214, ENSG00000235354, ENSG00000235501, ENSG00000235645, ENSG00000235910, ENSG00000235924, ENSG00000235944, ENSG00000236021, ENSG00000236153, ENSG00000236269, ENSG00000236519, ENSG00000236617, ENSG00000236677,
ENSG00000236869, ENSG00000237004, ENSG00000237021, ENSG00000237276, ENSG00000237298, ENSG00000237352, ENSG00000237436, ENSG00000237753, ENSG00000237854, ENSG00000237945, ENSG00000238058, ENSG00000238123, ENSG00000238266, ENSG00000238287, ENSG00000238290, ENSG00000239445, ENSG00000239500, ENSG00000239523, ENSG00000239569, ENSG00000239969, ENSG00000239985, ENSG00000240006, ENSG00000240050, ENSG00000240063, ENSG00000240216,
ENSG00000240875, ENSG00000241990, ENSG00000242073, ENSG00000242337, ENSG00000242759, ENSG00000243024, ENSG00000243501, ENSG00000243925, ENSG00000244036, ENSG00000244239, ENSG00000244573, ENSG00000244619, ENSG00000244627, ENSG00000244879, ENSG00000245059, ENSG00000245281, ENSG00000245322, ENSG00000245552, ENSG00000245694, ENSG00000245750, ENSG00000245768, ENSG00000245904, ENSG00000245910, ENSG00000245958, ENSG00000246250,
ENSG00000246263, ENSG00000246560, ENSG00000246627, ENSG00000246889, ENSG00000246982, ENSG00000247317, ENSG00000247324, ENSG00000247735, ENSG00000248092, ENSG00000248101, ENSG00000248121, ENSG00000248275, ENSG00000248334, ENSG00000248503, ENSG00000248925, ENSG00000249085, ENSG00000249240, ENSG00000249572, ENSG00000249673, ENSG00000249740, ENSG00000249846, ENSG00000249898, ENSG00000250061, ENSG00000250264, ENSG00000250299,
ENSG00000250343, ENSG00000250600, ENSG00000250622, ENSG00000250644, ENSG00000251003, ENSG00000251015, ENSG00000251131, ENSG00000251209, ENSG00000251298, ENSG00000251396, ENSG00000251445, ENSG00000251450, ENSG00000251537, ENSG00000252139, ENSG00000252211, ENSG00000252284, ENSG00000253125, ENSG00000253258, ENSG00000253320, ENSG00000253477, ENSG00000253563, ENSG00000253582, ENSG00000253603, ENSG00000253669, ENSG00000253695,
ENSG00000253720, ENSG00000253893, ENSG00000254271, ENSG00000254275, ENSG00000254333, ENSG00000254670, ENSG00000254678, ENSG00000254732, ENSG00000254779, ENSG00000254791, ENSG00000254854, ENSG00000254860, ENSG00000254929, ENSG00000255073, ENSG00000255104, ENSG00000255121, ENSG00000255198, ENSG00000255234, ENSG00000255254, ENSG00000255292, ENSG00000255326, ENSG00000255339, ENSG00000255432, ENSG00000255507, ENSG00000255508,
ENSG00000255513, ENSG00000255517, ENSG00000255641, ENSG00000255835, ENSG00000255872, ENSG00000255921, ENSG00000255992, ENSG00000256030, ENSG00000256073, ENSG00000256206, ENSG00000256248, ENSG00000256377, ENSG00000256407, ENSG00000256514, ENSG00000256566, ENSG00000256591, ENSG00000256594, ENSG00000256632, ENSG00000256646, ENSG00000256825, ENSG00000256861, ENSG00000256950, ENSG00000256966, ENSG00000257126, ENSG00000257135,
ENSG00000257252, ENSG00000257303, ENSG00000257327, ENSG00000257379, ENSG00000257433, ENSG00000257488, ENSG00000257489, ENSG00000257520, ENSG00000257545, ENSG00000257921, ENSG00000258017, ENSG00000258082, ENSG00000258101, ENSG00000258311, ENSG00000258325, ENSG00000258376, ENSG00000258465, ENSG00000258539, ENSG00000258568, ENSG00000258633, ENSG00000258653, ENSG00000258655, ENSG00000258677, ENSG00000258691, ENSG00000258704,
ENSG00000258777, ENSG00000258881, ENSG00000258924, ENSG00000259053, ENSG00000259066, ENSG00000259080, ENSG00000259164, ENSG00000259171, ENSG00000259251, ENSG00000259275, ENSG00000259319, ENSG00000259347, ENSG00000259349, ENSG00000259522, ENSG00000259595, ENSG00000259685, ENSG00000259784, ENSG00000259788, ENSG00000259826, ENSG00000259827, ENSG00000259843, ENSG00000259867, ENSG00000259943, ENSG00000259984, ENSG00000260000,
ENSG00000260007, ENSG00000260018, ENSG00000260081, ENSG00000260093, ENSG00000260101, ENSG00000260148, ENSG00000260170, ENSG00000260173, ENSG00000260213, ENSG00000260233, ENSG00000260281, ENSG00000260342, ENSG00000260350, ENSG00000260352, ENSG00000260475, ENSG00000260493, ENSG00000260498, ENSG00000260519, ENSG00000260526, ENSG00000260537, ENSG00000260549, ENSG00000260572, ENSG00000260608, ENSG00000260641, ENSG00000260714,
ENSG00000260735, ENSG00000260742, ENSG00000260774, ENSG00000260778, ENSG00000260806, ENSG00000260874, ENSG00000260992, ENSG00000261002, ENSG00000261029, ENSG00000261067, ENSG00000261071, ENSG00000261130, ENSG00000261220, ENSG00000261242, ENSG00000261420, ENSG00000261423, ENSG00000261427, ENSG00000261437, ENSG00000261459, ENSG00000261485, ENSG00000261575, ENSG00000261717, ENSG00000261884, ENSG00000261886, ENSG00000262099,
ENSG00000262302, ENSG00000262304, ENSG00000262481, ENSG00000262583, ENSG00000262633, ENSG00000262728, ENSG00000262879, ENSG00000263020, ENSG00000263063, ENSG00000263212, ENSG00000263293, ENSG00000263307, ENSG00000263370, ENSG00000263620, ENSG00000263627, ENSG00000263809, ENSG00000263884, ENSG00000263934, ENSG00000264148, ENSG00000264187, ENSG00000264538, ENSG00000264545, ENSG00000264668, ENSG00000264714, ENSG00000264920,
ENSG00000265008, ENSG00000265257, ENSG00000265342, ENSG00000265799, ENSG00000265818, ENSG00000266256, ENSG00000266673, ENSG00000266824, ENSG00000266865, ENSG00000266904, ENSG00000266929, ENSG00000266933, ENSG00000266969, ENSG00000267022, ENSG00000267120, ENSG00000267140, ENSG00000267144, ENSG00000267173, ENSG00000267179, ENSG00000267188, ENSG00000267191, ENSG00000267228, ENSG00000267261, ENSG00000267265, ENSG00000267321,
ENSG00000267322, ENSG00000267334, ENSG00000267395, ENSG00000267416, ENSG00000267422, ENSG00000267475, ENSG00000267530, ENSG00000267581, ENSG00000267676, ENSG00000267699, ENSG00000267740, ENSG00000267751, ENSG00000267827, ENSG00000267852, ENSG00000267858, ENSG00000268107, ENSG00000268133, ENSG00000268230, ENSG00000268364, ENSG00000268400, ENSG00000268750, ENSG00000268790, ENSG00000269019, ENSG00000269026, ENSG00000269038,
ENSG00000269054, ENSG00000269388, ENSG00000269403, ENSG00000269476, ENSG00000269514, ENSG00000269533, ENSG00000269590, ENSG00000269749, ENSG00000269859, ENSG00000269921, ENSG00000269961, ENSG00000270024, ENSG00000270069, ENSG00000270084, ENSG00000270136, ENSG00000270177, ENSG00000270316, ENSG00000270330, ENSG00000270332, ENSG00000270344, ENSG00000270604, ENSG00000270605, ENSG00000270607, ENSG00000270673, ENSG00000270761,
ENSG00000270919, ENSG00000271002, ENSG00000271040, ENSG00000271099, ENSG00000271200, ENSG00000271335, ENSG00000271380, ENSG00000271538, ENSG00000271576, ENSG00000271714, ENSG00000271727, ENSG00000271741, ENSG00000271784, ENSG00000271853, ENSG00000271855, ENSG00000271888, ENSG00000272081, ENSG00000272086, ENSG00000272104, ENSG00000272146, ENSG00000272172, ENSG00000272192, ENSG00000272195, ENSG00000272205, ENSG00000272438,
ENSG00000272459, ENSG00000272523, ENSG00000272524, ENSG00000272525, ENSG00000272556, ENSG00000272562, ENSG00000272645, ENSG00000272657, ENSG00000272662, ENSG00000272692, ENSG00000272693, ENSG00000272721, ENSG00000272741, ENSG00000272752, ENSG00000272762, ENSG00000272772, ENSG00000272822, ENSG00000272853, ENSG00000272888, ENSG00000272896, ENSG00000272921, ENSG00000272969, ENSG00000272980, ENSG00000273004, ENSG00000273062,
ENSG00000273084, ENSG00000273106, ENSG00000273129, ENSG00000273154, ENSG00000273155, ENSG00000273184, ENSG00000273189, ENSG00000273269, ENSG00000273270, ENSG00000273272, ENSG00000273340, ENSG00000273341, ENSG00000273432, ENSG00000273596, ENSG00000273674, ENSG00000273734, ENSG00000273784, ENSG00000273998, ENSG00000274259, ENSG00000274322, ENSG00000274430, ENSG00000274605, ENSG00000274760, ENSG00000274874, ENSG00000274922,
ENSG00000275163, ENSG00000275198, ENSG00000275294, ENSG00000275630, ENSG00000275645, ENSG00000275646, ENSG00000276087, ENSG00000276141, ENSG00000276185, ENSG00000276302, ENSG00000276784, ENSG00000276805, ENSG00000277013, ENSG00000277072, ENSG00000277108, ENSG00000277142, ENSG00000277511, ENSG00000277524, ENSG00000277599, ENSG00000277602, ENSG00000277782, ENSG00000277830, ENSG00000277981, ENSG00000277986, ENSG00000278013,
ENSG00000278050, ENSG00000278077, ENSG00000278144, ENSG00000278966, ENSG00000279029, ENSG00000279048, ENSG00000279065, ENSG00000279086, ENSG00000279114, ENSG00000279140, ENSG00000279227, ENSG00000279259, ENSG00000279283, ENSG00000279329, ENSG00000279430, ENSG00000279446, ENSG00000279491, ENSG00000279539, ENSG00000279601, ENSG00000279605, ENSG00000279613, ENSG00000279689, ENSG00000279711, ENSG00000279809, ENSG00000279840,
ENSG00000279865, ENSG00000279879, ENSG00000279901, ENSG00000279988, ENSG00000280032, ENSG00000280040, ENSG00000280161, ENSG00000280186, ENSG00000280187, ENSG00000280277, ENSG00000280302, ENSG00000280331, ENSG00000280367, ENSG00000280417, ENSG00000280426, ENSG00000280440, ENSG00000280530, ENSG00000280571, ENSG00000280607, ENSG00000280671, ENSG00000280734, ENSG00000280744, ENSG00000280778, ENSG00000280987, ENSG00000281010,
ENSG00000281311, ENSG00000281501, ENSG00000282206, ENSG00000282278, ENSG00000282527, ENSG00000282827, ENSG00000282840, ENSG00000282988, ENSG00000282996, ENSG00000283189, ENSG00000283208, ENSG00000283234, ENSG00000283321, ENSG00000283352, ENSG00000283411, ENSG00000283515, ENSG00000283563, ENSG00000283580, ENSG00000283590, ENTPD1-AS1, ENTPD3, ENTPD3-AS1, ENTPD4, ENTPD6, ENTPD7,
ENTR1, ENTREP3, ENY2, EOLA2, EOLA2-DT, EP300, EP400P1, EPAS1, EPB41, EPB41L2, EPB41L5, EPC1, EPC1-AS1, EPC2, EPCAM, EPCIP-AS1, EPG5, EPHA2, EPHB1, EPHB4, EPHX2, EPM2A, EPM2A-DT, EPM2AIP1, EPN1,
EPN2, EPN3, EPS15, EPS15L1, EPS8, EPS8L2, ERBB2, ERBB3, ERBIN, ERC1, ERCC3, ERCC4, ERCC5, ERCC6, ERCC6L, ERCC6L2, ERCC6L2-AS1, ERCC8, EREG, ERG28, ERGIC1, ERGIC3, ERI1, ERI3, ERLEC1,
ERLIN2, ERMAP, ERMARD, ERMP1, ERN1, ERO1A, ERP29, ERP44, ERRFI1, ERV3-1, ERVK3-1, ESCO1, ESCO2, ESR2, ESRP1, ESRP2, ESRRA, ESS2, ESYT1, ESYT2, ETAA1, ETF1, ETFA, ETFBKMT, ETFDH,
ETFRF1, ETHE1, ETNK1, ETNK1-DT, ETNK2, ETS1, ETV2, ETV3, ETV4, ETV6, EVA1A, EVA1C, EVC2, EVI5, EVI5L, EWSAT1, EWSR1, EXD1, EXD3, EXO1, EXO5, EXOC1, EXOC2, EXOC3, EXOC4,
EXOC5, EXOC6B, EXOC7, EXOC8, EXOG, EXOSC1, EXOSC10, EXOSC2, EXOSC3, EXOSC4, EXOSC5, EXOSC6, EXOSC7, EXOSC8, EXPH5, EXT1, EXTL2, EXTL3, EXTL3-AS1, EYA3, EYA4, EZH2, EZR, F11R, F2R,
F3, FA2H, FAABTP, FAAH, FAAH2, FAAP20, FAAP24, FABP5P3, FADS1, FADS2, FAF1, FAF2, FAHD1, FAIM, FALEC, FAM107B, FAM110A, FAM111A, FAM111A-DT, FAM114A1, FAM114A2, FAM117A, FAM117B, FAM120A, FAM120AOS,
FAM120B, FAM120C, FAM131B-AS2, FAM133B, FAM135A, FAM13A, FAM13B, FAM149B1, FAM151B, FAM151B-DT, FAM161A, FAM161B, FAM162A, FAM168A, FAM168B, FAM169A, FAM174B, FAM178B, FAM185A, FAM193A, FAM193B, FAM199X, FAM204A, FAM20C, FAM216A,
FAM218A, FAM219A, FAM219B, FAM21EP, FAM220A, FAM222A, FAM222B, FAM227B, FAM228B, FAM229B, FAM234A, FAM234B, FAM241A, FAM27C, FAM32A, FAM3A, FAM3C, FAM43A, FAM47E, FAM53A, FAM66B, FAM66C, FAM81A, FAM86B3P, FAM86C1P,
FAM86C2P, FAM86DP, FAM86FP, FAM86GP, FAM86HP, FAM86JP, FAM88B, FAM8A1, FAM91A1, FAN1, FANCA, FANCB, FANCD2, FANCE, FANCG, FANCI, FANCL, FANCM, FANK1, FAR1, FAR2, FARP1, FARSA, FAS, FASN,
FASTK, FASTKD1, FASTKD2, FASTKD3, FASTKD4, FASTKD5, FAT1, FAU, FAXC, FBF1, FBH1, FBL, FBLN2, FBLN7, FBN2, FBRS, FBRSL1, FBXL12, FBXL14, FBXL18, FBXL19, FBXL19-AS1, FBXL2, FBXL3, FBXL5,
FBXL6, FBXL7, FBXL8, FBXL9P, FBXO10, FBXO15, FBXO2, FBXO21, FBXO22, FBXO24, FBXO25, FBXO27, FBXO28, FBXO30, FBXO31, FBXO33, FBXO34, FBXO34-AS1, FBXO39, FBXO4, FBXO42, FBXO43, FBXO44, FBXO45, FBXO46,
FBXO48, FBXO7, FBXO9, FBXW11, FBXW2, FBXW5, FBXW7, FBXW8, FBXW9, FCF1, FCHO2, FCHSD1, FCHSD2, FCSK, FDFT1, FDPS, FDX2, FDXACB1, FDXR, FECH, FEM1A, FEM1B, FEN1, FER, FER1L5,
FERMT2, FEZ2, FGD4, FGD5-AS1, FGD6, FGF14-AS2, FGF14-IT1, FGFR1, FGFR1OP2, FGFR2, FGFR4, FGFRL1, FGGY, FH, FHDC1, FHIP1B, FHIP2A, FHL2, FHOD1, FHOD3, FICD, FIG4, FIGNL1, FILIP1L, FIP1L1,
FIS1, FITM2, FIZ1, FJX1, FKBP10, FKBP11, FKBP14, FKBP1A, FKBP1B, FKBP2, FKBP3, FKBP4, FKBP5, FKBP9, FKTN, FKTN-AS1, FLAD1, FLCN, FLG-AS1, FLII, FLJ30679, FLNA, FLNC-AS1, FLRT2, FLRT2-AS1,
FLRT3, FLT3LG, FLYWCH2, FMNL2, FN3KRP, FNBP1, FNBP4, FNDC11, FNDC3A, FNDC3B, FNIP2, FNTA, FNTB, FO704657.1, FOCAD, FOCAD-AS1, FOS, FOSB, FOSL2, FOSL2-AS1, FOXA1, FOXA2, FOXA3, FOXC1, FOXD1,
FOXE1, FOXG1, FOXI3, FOXJ3, FOXM1, FOXN2, FOXN3, FOXO3, FOXP1, FOXRED1, FOXRED2, FPGS, FRA10AC1, FRAT1, FRAT2, FRG1, FRG1-DT, FRG1BP, FRG1CP, FRG1HP, FRK, FRMD3-AS1, FRMD6, FRMD8, FRRS1,
FRS2, FRS3, FRYL, FSAF1, FSCN1, FSD1, FSD1L, FSIP1, FST, FSTL3, FSTL5, FTCDNL1, FTH1, FTL, FTO, FTSJ1, FTSJ3, FUBP1, FUBP3, FUCA1, FUCA2, FUNDC1, FURIN, FUS, FUT8,
FUZ, FXN, FXR1, FXR2, FXYD3, FYCO1, FYN, FYRD1, FYTTD1, FZD3, FZD4, FZD4-DT, FZD5, FZD6, FZD8, FZR1, G0S2, G2E3, G3BP1, G3BP2, G6PC3, G6PD, GAA, GAB1, GABARAP,
GABBR1, GABPA, GABPB1, GABPB2, GABRE, GADD45A, GADD45B, GADD45GIP1, GAK, GALC, GALE, GALK2, GALM, GALNS, GALNT10, GALNT11, GALNT18, GALNT3, GALNT4, GALNT6, GALNT7, GALNT7-DT, GALT, GAN, GANAB,
GANC, GAPVD1, GAR1, GAR1-DT, GARIN5A, GARNL3, GARRE1, GARS1, GAS2, GAS2L1, GAS2L3, GAS5, GAS6, GAS6-DT, GASK1B-AS1, GATAD1, GATAD2A, GATAD2B, GATB, GATD1, GATD1-DT, GBA1, GBA1LP, GBA2, GBF1,
GBP3, GCA, GCAT, GCC2, GCC2-AS1, GCFC2, GCH1, GCLC, GCNT1, GCNT2, GDAP1, GDAP2, GDE1, GDF5, GDI1, GDI2, GDPGP1, GEMIN2, GEMIN4, GEMIN6, GEMIN8, GEN1, GET1, GET3, GET4,
GFER, GFI1, GFI1B, GFM1, GFM2, GFOD1, GFOD2, GFOD3P, GFPT1, GFUS, GGA2, GGA3, GGCT, GGCTP1, GGCX, GGH, GGNBP2, GGPS1, GGT7, GHET1, GHITM, GHR, GID4, GID8, GIGYF2,
GIN1, GINS1, GINS2, GINS3, GINS4, GIPC2, GIRGL, GIT1, GIT2, GJA1, GJB2, GJB4, GK5, GLA, GLB1L, GLCCI1, GLCE, GLG1, GLIPR1, GLIPR1L2, GLMN, GLO1, GLRX, GLRX3, GLRX5,
GLS, GLT8D1, GLT8D2, GLTP, GLUD1, GLUD1P2, GLUD1P3, GLUL, GLYCTK, GLYR1, GMCL1, GMEB1, GMEB2, GMFB, GMIP, GMNC, GMPPA, GMPPB, GMPR2, GMPS, GNA11, GNA12, GNA13, GNAI1, GNAI2,
GNAI3, GNAQ, GNAT2, GNB1, GNB1L, GNB2, GNB4, GNB5, GNE, GNG12, GNL1, GNL2, GNL3, GNL3L, GNMT, GNPAT, GNPDA1, GNPDA2, GNPNAT1, GNPTG, GNRHR2, GNS, GOLGA2, GOLGA3, GOLGA5,
GOLGA8A, GOLGB1, GOLIM4, GOLM2, GOLPH3, GOLPH3L, GON4L, GON7, GOPC, GORAB, GORAB-AS1, GORASP1, GORASP2, GOSR1, GOSR2, GOT1, GOT1-DT, GOT2, GPAA1, GPAM, GPANK1, GPAT3, GPAT4, GPATCH1, GPATCH11,
GPATCH2, GPATCH3, GPATCH4, GPATCH8, GPBP1, GPBP1L1, GPC1, GPCPD1, GPD1, GPD2, GPHN, GPHRA, GPHRB, GPI, GPKOW, GPN1, GPN2, GPN3, GPR107, GPR108, GPR137, GPR137C, GPR155, GPR161, GPR176,
GPR176-DT, GPR180, GPR199P, GPR37, GPR39, GPR63, GPR85, GPR89P, GPRASP3, GPRC5C, GPRC5D-AS1, GPS2, GPSM2, GPSM3, GPT2, GPX2, GPX3, GPX4, GPX8, GRAMD1A, GRAMD1C, GRAMD2B, GRB14, GRB2, GRB7,
GRHL1, GRHL2-DT, GRHPR, GRIK1-AS3, GRIPAP1, GRK3-AS1, GRK4, GRK5, GRN, GRPEL2, GRSF1, GSAP, GSDMD, GSDME, GSE1, GSK3A, GSK3B-DT, GSN, GSPT1, GSPT2, GSR, GSS, GSTA4, GSTCD, GSTK1,
GSTO1, GSTO2, GSTP1, GSTZ1, GTF2A1, GTF2A1-AS1, GTF2A2, GTF2B, GTF2E1, GTF2E2, GTF2F1, GTF2F2, GTF2H1, GTF2H2C, GTF2H3, GTF2H4, GTF2H5, GTF2I, GTF2IP12, GTF2IP4, GTF2IRD1, GTF2IRD1P1, GTF3A, GTF3C1, GTF3C2,
GTF3C2-AS2, GTF3C3, GTF3C4, GTF3C5, GTF3C6, GTPBP1, GTPBP2, GTPBP3, GTPBP4, GTPBP6, GTPBP8, GTSE1, GTSE1-DT, GUCD1, GUF1, GUK1, GUSB, GUSBP1, GUSBP2, GUSBP5, GVQW3, GXYLT1, GYG1, GYS1, GZF1,
H1-1, H1-10, H1-2, H1-4, H1-5, H1-9P, H2AC12, H2AC17, H2AC25, H2AC4, H2AC6, H2AC7, H2AJ, H2AX, H2AZ1, H2AZ2, H2AZ2-DT, H2BC12, H2BC17, H2BC21, H2BC26, H2BC4, H2BC6, H2BC7, H2BC9,
H3-3A, H3-3B, H3C10, H3C11, H3C12, H3C4, H3C6, H3C7, H4C12, H4C16, H4C2, H4C4, H4C8, H6PD, HABP4, HACD1, HACD2, HACD3, HACE1, HACL1, HADH, HADHA, HADHB, HAGH, HAGHL,
HAP1, HAPSTR1, HARBI1, HAS3, HASPIN, HAUS1, HAUS2, HAUS3, HAUS5, HAUS5-DT, HAUS8, HAX1, HBS1L, HCCS, HCCS-DT, HCFC1, HCFC1R1, HCFC2, HCG18, HCG25, HCP5, HDAC1, HDAC2, HDAC3, HDAC4,
HDAC4-AS1, HDAC5, HDAC6, HDAC7, HDAC8, HDAC9, HDDC2, HDDC3, HDGF, HDGFL3, HDHD2, HDHD3, HDLBP, HEATR1, HEATR5A, HEATR5A-DT, HEBP1, HEBP2, HECTD1, HECTD2, HECTD3, HECTD4, HEIH, HELLS, HELZ,
HEMK1, HEMK2, HENMT1, HERC1, HERC3, HERPUD1, HERPUD2, HERPUD2-AS1, HES1, HES2, HES6, HESX1, HEXB, HEXD, HEY1, HEY2, HEY2-AS1, HFE, HGH1, HGS, HGSNAT, HHAT, HHIPL1, HIBADH, HIBCH,
HIC1, HIF1A-AS3, HIF1AN, HIGD1A, HIGD2A, HIGD2B, HIKESHI, HILPDA, HILPDA-AS1, HINFP, HINT2, HIP1, HIPK1, HIPK1-AS1, HIPK2, HIPK3, HIRA, HIRIP3, HIST1H3B, HIST1H3C, HIVEP1, HIVEP2, HIVEP3, HJURP, HLA-A,
HLA-C, HLA-DMA, HLA-E, HLA-F-AS1, HLA-V, HLCS, HLCS-AS1, HM13, HM13-AS1, HMBOX1, HMBS, HMG20A, HMGA1, HMGA2, HMGB1, HMGB2, HMGB3P22, HMGCL, HMGCR, HMGCS1, HMGN1, HMGN2, HMGN3, HMGN3-AS1, HMGN4,
HMGXB3, HMGXB4, HMMR, HMOX1, HMOX2, HNRNPA0, HNRNPA1, HNRNPA2B1, HNRNPAB, HNRNPC, HNRNPDL, HNRNPF, HNRNPH1, HNRNPH2, HNRNPH3, HNRNPK, HNRNPL, HNRNPLL, HNRNPM, HNRNPR, HNRNPU, HNRNPUL2, HNRNPUL2-BSCL2, HOMER1, HOMER2,
HOMER3, HOOK1, HOOK3, HOTAIRM1, HOXA1, HOXA4, HP1BP3, HPCAL1, HPF1, HPS1, HPS3, HPS4, HPS5, HPS6, HRAS, HRH1, HROB, HS1BP3, HS3ST1, HS6ST1, HSBP1, HSBP1L1, HSCB, HSD11B1-AS1, HSD11B1L,
HSD11B2, HSD17B1-AS1, HSD17B10, HSD17B11, HSD17B12, HSD17B4, HSD17B8, HSDL1, HSDL2, HSF1, HSP90AA1, HSP90AB1, HSP90B1, HSPA12A, HSPA13, HSPA14, HSPA1A, HSPA1B, HSPA1L, HSPA2, HSPA2-AS1, HSPA4, HSPA5, HSPA5-DT, HSPA8,
HSPA9, HSPB1, HSPB6, HSPB9, HSPBAP1, HSPBP1, HSPD1, HSPE1, HSPE1-MOB4, HSPG2, HSPH1, HTATIP2, HTD2, HTR7P1, HTRA2, HTT, HTT-AS, HUS1, HUWE1, HVCN1, HYAL2, HYAL3, HYCC1, HYI, HYKK,
HYOU1, HYPK, IAH1, IARS1, IBTK, ICA1, ICAM3, ICAM5, ICE1, ICE2, ID1, ID2, ID2-AS1, ID3, IDH1, IDH1-AS1, IDH2, IDH3A, IDH3B, IDI1, IDS, IDUA, IER2, IER3, IER3IP1,
IER5, IER5L, IFFO2, IFI16, IFI27L1, IFI27L2, IFI30, IFIH1, IFITM3, IFNAR1, IFNAR2, IFNGR2, IFNLR1, IFRD1, IFRD2, IFT122, IFT140, IFT20, IFT22, IFT25, IFT38, IFT46, IFT52, IFT56, IFT70A,
IFT70B, IFT74, IFT74-AS1, IFT80, IFT81, IFT88, IFTAP, IGF1R, IGF2BP2, IGF2BP3, IGF2R, IGFBP2, IGFBP6, IGFBP7-AS1, IGSF3, IK, IKBIP, IKBKG, IKZF2, IKZF3, IKZF5, IL11, IL15RA, IL17RA, IL17RC,
IL17RD, IL17RE, IL18, IL1B, IL1R1, IL1RAP, IL1RN, IL20RA, IL20RB, IL22RA1, IL23A, IL4I1, IL4R, IL5RA, IL6R, IL6ST, IL6ST-DT, ILK, ILKAP, IMMP1L, IMMP2L, IMMT, IMP3, IMPA1, IMPA2,
IMPACT, IMPDH1, IMPDH2, INAFM1, INCA1, INCENP, ING1, ING2, ING2-DT, ING3, ING4, ING5, INHA, INHBA, INIP, INKA1, INKA2, INKA2-AS1, INO80, INO80B, INO80B-WBP1, INO80C, INO80D, INO80E, INPP1,
INPP5B, INPP5E, INPP5F, INPP5K, INSIG1, INSIG1-DT, INSIG2, INTS1, INTS10, INTS11, INTS12, INTS13, INTS14, INTS2, INTS3, INTS4, INTS5, INTS6, INTS6-AS1, INTS6L, INTS6L-AS1, INTS8, INTS9, INVS, IP6K1,
IP6K2, IPMK, IPO11, IPO13, IPO4, IPO5, IPO7, IPO9, IPO9-AS1, IPPK, IQANK1, IQCB1, IQCC, IQCH, IQCH-AS1, IQCK, IQSEC1, IRAG1-AS1, IRAG2, IRAK3, IRAK4, IREB2, IRF1, IRF2-DT, IRF2BP1,
IRF2BP2, IRF2BPL, IRF3, IRF6, IRF7, IRGQ, IRS1, IRX2, IRX5, ISCA1, ISCA2, ISCU, ISG20, ISG20L2, ISL1, ISL1-DT, ISLR2, ISM1, ISOC2, IST1, ISY1, ISY1-RAB43, ITFG1, ITFG2, ITFG2-AS1,
ITGA1, ITGA2, ITGA3, ITGA6, ITGA7, ITGA9-AS1, ITGAE, ITGAM, ITGAV, ITGB1, ITGB1-DT, ITGB1BP1, ITGB3BP, ITGB4, ITGB5, ITGB8, ITK, ITM2C, ITPA, ITPK1, ITPKA, ITPR1, ITPR1-DT, ITPR2, ITPR3,
ITPRID2, ITPRIP, ITPRIPL2, ITSN1, ITSN2, IVD, IVNS1ABP, IZUMO1, IZUMO4, JADE2, JAG1, JAG2, JAGN1, JAK1, JAK2, JAK3, JARID2, JDP2, JKAMP, JMJD1C, JMJD4, JMJD7, JMJD7-PLA2G4B, JMJD8, JMY,
JOSD2, JPT1, JPX, JRK, JRKL, JSRP1, JTB, JTB-DT, JUNB, JUND, JUP, KANK1, KANK2, KANSL1, KANSL1-AS1, KANSL1L, KANSL2, KANSL3, KARS1, KAT14, KAT2A, KAT2B, KAT5, KAT6A, KAT6B,
KAT7, KAT8, KATNA1, KATNB1, KATNBL1, KATNIP, KAZALD1, KAZALD1-DT, KBTBD11-OT1, KBTBD2, KBTBD3, KBTBD4, KBTBD6, KBTBD6-DT, KBTBD7, KBTBD8, KCMF1, KCNAB2, KCNC4, KCNC4-DT, KCNG1, KCNIP2-AS1, KCNJ5, KCNK1, KCNK6,
KCNMA1, KCNQ1OT1, KCTD1, KCTD10, KCTD12, KCTD13, KCTD15, KCTD16, KCTD17, KCTD2, KCTD20, KCTD21, KCTD21-AS1, KCTD3, KCTD5, KCTD7, KCTD9, KDELR1, KDELR2, KDELR3, KDF1, KDM1A, KDM1B, KDM2A, KDM3A,
KDM4A, KDM4B, KDM4C, KDM4D, KDM5A, KDM5B, KDM5C, KDM5D, KDM6A, KDM6B, KDM7A, KDM7A-DT, KDM8, KDSR-DT, KEAP1, KGD4, KHDC1, KHDC1-AS1, KHDC4, KHDRBS3, KHK, KHNYN, KHSRP, KIAA0319L, KIAA0753,
KIAA0930, KIAA1143, KIAA1191, KIAA1328, KIAA1549, KIAA1586, KIAA1614, KIAA1958, KIDINS220, KIF11, KIF13A, KIF13B, KIF14, KIF15, KIF18A, KIF18B, KIF1B, KIF1C, KIF20A, KIF21A, KIF22, KIF23, KIF23-AS1, KIF27, KIF2A,
KIF3A, KIF4A, KIF5B, KIFBP, KIFC1, KIFC2, KIFC3, KIN, KITLG, KIZ, KLC1, KLC3, KLC4, KLF13, KLF14, KLF16, KLF3, KLF4, KLF5, KLF6, KLF7, KLF8, KLHDC1, KLHDC10, KLHDC3,
KLHDC4, KLHDC9, KLHL11, KLHL13, KLHL20, KLHL21, KLHL22, KLHL24, KLHL26, KLHL27, KLHL28, KLHL42, KLHL7, KLHL8, KLHL9, KLRC2, KLRG1, KMT2A, KMT2B, KMT2C, KMT2D, KMT2E, KMT5A, KMT5B, KMT5C,
KNOP1, KNSTRN, KNTC1, KPNA1, KPNA2, KPNA3, KPNA4, KPNA5, KPNB1, KPNB1-DT, KRABD4, KRABD5, KRAS, KRCC1, KRIT1, KRR1, KRT17, KRT18, KRT19, KRT5, KRT6A, KRT8, KRT8P12, KRTCAP2, KTN1
